Organism: Homo sapiens
Source: Harmonizome dataset PFOCR Pathway Figure Associations 2024
Set type: pathway
Association: protein-pathway associations extracted from figures in published literature
Measurement: association by literature curation

Genes (10):
- BCL2 (BCL2 apoptosis regulator)
- CD28 (CD28 molecule)
- CD86 (CD86 molecule)
- TCL1A (TCL1 family AKT coactivator A)
- C3 (complement C3)
- FAS (Fas cell surface death receptor)
- APC (APC regulator of Wnt signaling pathway)
- CD4 (CD4 molecule)
- CD40 (CD40 molecule)
- CD80 (CD80 molecule)

Gene set: PMC3151543__F2
Schematic depiction of how complement modulates T-cell immunity (Pathway Figure Optical Character Recognition, )
Study: PMC3151543
Link: https://pfocr.wikipathways.org/figures/PMC3151543__F2.html
